# interleukin-28 receptor complex

Organism: Sus scrofa
Source: Gene Ontology annotations
Aspect: cellular component
Evidence codes: IEA electronic annotation

A protein complex that binds interleukin-28 and interleukin-29. It is composed of an alpha and a beta receptor subunit (in human IFNLR1/IL28Ralpha & IL10RB) and either Interleukin-28 (IFNL2 or IFNL3) or Interleukin-29 (IFNL1).

Genes annotated directly (2):
- IFNLR1 (interferon lambda receptor 1): part of, IEA
- IL29 (interleukin 29 (interferon, lambda 1)): part of, IEA

Identifier: GO:0032002
Synonyms: IL-28 receptor complex
Parent terms: is a plasma membrane signaling receptor complex
